Organism: Homo sapiens
Source: Enrichr library BioPlex 2017
Set type: proteins that physically interact with the named protein or belong to its complex
Resource: http://bioplex.hms.harvard.edu/

Genes (13):
- ALG9 (ALG9 alpha-1,2-mannosyltransferase)
- BACE2 (beta-secretase 2)
- CANX (calnexin)
- CCPG1 (cell cycle progression 1)
- CHST4 (carbohydrate sulfotransferase 4)
- DNAJB9 (DnaJ heat shock protein family (Hsp40) member B9)
- DNAJC18 (DnaJ heat shock protein family (Hsp40) member C18)
- FAM3C (FAM3 metabolism regulating signaling molecule C)
- GLB1L2 (galactosidase beta 1 like 2)
- GOLPH3 (golgi phosphoprotein 3)
- GOLPH3L (golgi phosphoprotein 3 like)
- GPX8 (glutathione peroxidase 8 (putative))
- LRRC3 (leucine rich repeat containing 3)

Gene set: CHST6
